# positive regulation of protein ubiquitination

Organism: Mus musculus
Source: miEAA, miRPathDB GO Biological process mature

microRNAs (3):
mmu-miR-1a-3p, mmu-miR-206-3p, mmu-miR-222-3p
